microRNA set: DMAP1
Species: Homo sapiens
Database: miEAA, miRTarBase mature

microRNAs (2):
- hsa-miR-16-5p
- hsa-miR-331-3p
